Organism: Homo sapiens
Source: miEAA, miRTarBase mature

microRNAs (3):
hsa-miR-125b-5p, hsa-miR-10a-5p, hsa-miR-92a-3p

microRNA set: PSMB1
